microRNA set: lipoxin A4 biosynthetic process (GO:2001303)
Species: Homo sapiens
Database: miEAA, GO Annotations indirect mature

microRNAs (29):
- hsa-miR-1293
- hsa-miR-139-3p
- hsa-miR-1827
- hsa-miR-185-5p
- hsa-miR-195-5p
- hsa-miR-203a-3p
- hsa-miR-219b-3p
- hsa-miR-302f
- hsa-miR-363-5p
- hsa-miR-4432
- hsa-miR-4483
- hsa-miR-451b
- hsa-miR-4696
- hsa-miR-4722-5p
- hsa-miR-4768-3p
- hsa-miR-6501-3p
- hsa-miR-6512-3p
- hsa-miR-665
- hsa-miR-6720-5p
- hsa-miR-6742-3p
- hsa-miR-6745
- hsa-miR-6756-5p
- hsa-miR-6766-5p
- hsa-miR-6776-5p
- hsa-miR-6808-5p
- hsa-miR-6840-3p
- hsa-miR-6849-3p
- hsa-miR-6893-5p
- hsa-miR-940
